Organism: Dictyostelium discoideum
Source: Gene Ontology annotations
Aspect: cellular component
Evidence codes: IBA biological aspect of ancestor

Genes annotated directly (1):
- lsm5 (LSM domain-containing protein): part of, IBA

GO term: Lsm2-8 complex
A heteroheptameric, nuclear protein complex composed of Lsm2, Lsm3, Lsm4, Lsm5, Lsm6, Lsm7, and Lsm8, or orthologs thereof, that selectively binds to snRNAs, in particular U6 or U6atac snRNAs, and also to unspliced transcripts localized within the nucleus.
Identifier: GO:0120115
Parent terms: is a Sm-like protein family complex
